Organism: Caenorhabditis elegans
Source: WormEnrichr library GO Biological Process AutoRIF
Set type: genes linked to the term through PubMed papers that mention both

Genes (48):
abcf-3, age-1, atl-1, baf-1, brc-1, C25G6.3, ced-13, ced-9, cep-1, che-11, cosa-1, cul-4, daf-16, daf-2, egl-1, emr-1, ercc-1, fasn-1, fcd-2, gcn-1, gei-17, gld-1, hpr-17, hsp-16.2, hsr-9,
jun-1, lem-2, lem-3, let-60, let-70, lig-4, lin-35, lite-1, mev-1, mpk-1, msh-5, parg-1, parg-2, phg-1, polh-1, rad-23, rcq-5, rpoa-2, wrn-1, xpa-1, Y94H6A.7, zhp-3, ztf-8

Set: cellular response to ionizing radiation (GO:0071479)
